# Elevated expression in Fallopian tube ciliated cells (cell type)

Organism: Homo sapiens
Source: Human Protein Atlas

Genes (655):
- ACBD7: (cell type enhanced, 15.0 nCPM)
- ACYP1: (cell type enhanced, 147.3 nCPM)
- ADGB: (cell type enhanced, 344.0 nCPM)
- AGR2: (cell type enhanced, 2564.8 nCPM)
- AGR3 (anterior gradient 3, protein disulphide isomerase family member): (cell type enhanced, 1358.9 nCPM)
- AHSA1: (cell type enhanced, 241.2 nCPM)
- AK1: (cell type enhanced, 197.7 nCPM)
- AK7: (cell type enhanced, 216.5 nCPM)
- AK8: (cell type enhanced, 124.6 nCPM)
- AK9: (cell type enhanced, 209.9 nCPM)
- ALDH3B1: (cell type enhanced, 155.0 nCPM)
- ALDH5A1: (cell type enhanced, 62.9 nCPM)
- AMIGO2: (cell type enhanced, 45.7 nCPM)
- ANAPC4: (group enriched, 355.7 nCPM)
- ANKDD1B: (cell type enhanced, 134.2 nCPM)
- ANKFN1: (cell type enhanced, 409.3 nCPM)
- ANKRD42: (cell type enhanced, 108.2 nCPM)
- ANKRD45: (cell type enhanced, 2.2 nCPM)
- ANKRD54: (cell type enhanced, 77.6 nCPM)
- ANKRD65: (cell type enhanced, 135.0 nCPM)
- ANKRD66: (group enriched, 243.0 nCPM)
- ANXA13: (cell type enhanced, 183.5 nCPM)
- APOBEC4: (cell type enhanced, 87.6 nCPM)
- APOL4 (apolipoprotein L4): (cell type enhanced, 48.2 nCPM)
- ARHGAP18: (cell type enhanced, 525.2 nCPM)
- ARHGAP39: (cell type enhanced, 85.7 nCPM)
- ARL3: (cell type enhanced, 402.8 nCPM)
- ARMC2 (armadillo repeat containing 2): (cell type enhanced, 256.8 nCPM)
- ARMC3: (group enriched, 732.1 nCPM)
- ARSA: (cell type enhanced, 103.1 nCPM)
- ASRGL1: (cell type enhanced, 478.2 nCPM)
- B9D1: (cell type enhanced, 235.6 nCPM)
- B9D2: (cell type enhanced, 79.9 nCPM)
- BAIAP3: (cell type enhanced, 95.9 nCPM)
- BBOF1 (basal body orientation factor 1): (cell type enhanced, 304.8 nCPM)
- BBOX1: (cell type enhanced, 62.5 nCPM)
- BEST4: (cell type enhanced, 31.6 nCPM)
- BORCS8: (cell type enhanced, 1.9 nCPM)
- C10orf67: (cell type enhanced, 93.2 nCPM)
- C10orf95: (cell type enhanced, 71.9 nCPM)
- C11orf16: (cell type enhanced, 94.0 nCPM)
- C11orf97: (group enriched, 320.0 nCPM)
- C14orf132 (chromosome 14 open reading frame 132): (cell type enhanced, 121.5 nCPM)
- C16orf46: (cell type enhanced, 3.3 nCPM)
- C1orf141: (cell type enhanced, 96.0 nCPM)
- C1orf87: (group enriched, 184.8 nCPM)
- C1QTNF8: (cell type enhanced, 5.0 nCPM)
- C20orf96 (chromosome 20 open reading frame 96): (cell type enhanced, 226.7 nCPM)
- C21orf58: (cell type enhanced, 192.4 nCPM)
- C22orf15: (cell type enhanced, 90.4 nCPM)
- C2CD4B: (cell type enhanced, 161.7 nCPM)
- C2CD4D (C2 calcium dependent domain containing 4D): (cell type enhanced, 7.2 nCPM)
- C2orf15: (cell type enhanced, 1.5 nCPM)
- C4orf54: (cell type enhanced, 4.9 nCPM)
- C5orf15 (chromosome 5 open reading frame 15): (cell type enhanced, 149.8 nCPM)
- C6: (cell type enhanced, 335.2 nCPM)
- C6orf118: (cell type enhanced, 313.9 nCPM)
- C7orf57: (cell type enhanced, 149.7 nCPM)
- C7orf78: (cell type enhanced, 125.0 nCPM)
- C8orf34: (cell type enhanced, 446.6 nCPM)
- CABCOCO1: (cell type enhanced, 322.3 nCPM)
- CALM2: (cell type enhanced, 428.6 nCPM)
- CALML4: (cell type enhanced, 18.4 nCPM)
- CAPS: (group enriched, 4685.1 nCPM)
- CAPSL: (cell type enhanced, 852.2 nCPM)
- CATIP: (group enriched, 111.4 nCPM)
- CATSPERD: (cell type enhanced, 250.7 nCPM)
- CBX8: (cell type enhanced, 19.5 nCPM)
- CBY1: (cell type enhanced, 131.9 nCPM)
- CC2D2A: (cell type enhanced, 239.1 nCPM)
- CCBE1: (cell type enhanced, 218.1 nCPM)
- CCDC121: (cell type enhanced, 28.3 nCPM)
- CCDC13: (cell type enhanced, 7.9 nCPM)
- CCDC146: (cell type enhanced, 806.4 nCPM)
- CCDC157: (cell type enhanced, 71.2 nCPM)
- CCDC160 (coiled-coil domain containing 160): (cell type enhanced, 38.6 nCPM)
- CCDC17: (group enriched, 205.7 nCPM)
- CCDC170: (group enriched, 671.9 nCPM)
- CCDC181: (cell type enhanced, 165.7 nCPM)
- CCDC191 (coiled-coil domain containing 191): (cell type enhanced, 222.5 nCPM)
- CCDC198: (cell type enhanced, 173.9 nCPM)
- CCDC24: (cell type enhanced, 84.3 nCPM)
- CCDC30: (cell type enhanced, 341.2 nCPM)
- CCDC33: (cell type enhanced, 50.3 nCPM)
- CCDC40: (cell type enhanced, 212.5 nCPM)
- CCDC60: (cell type enhanced, 203.0 nCPM)
- CCDC69 (coiled-coil domain containing 69): (cell type enhanced, 112.3 nCPM)
- CCDC74A (coiled-coil domain containing 74A): (cell type enhanced, 175.7 nCPM)
- CCDC74B (coiled-coil domain containing 74B): (cell type enhanced, 115.2 nCPM)
- CCDC78 (coiled-coil domain containing 78): (group enriched, 318.6 nCPM)
- CCDC8: (cell type enhanced, 40.4 nCPM)
- CCDC81: (cell type enhanced, 139.0 nCPM)
- CCL15: (cell type enhanced, 1.9 nCPM)
- CCN2: (cell type enhanced, 322.5 nCPM)
- CCNP: (cell type enhanced, 15.3 nCPM)
- CCP110: (cell type enhanced, 129.1 nCPM)
- CD164L2: (cell type enhanced, 197.3 nCPM)
- CDHR3: (cell type enhanced, 1065.9 nCPM)
- CDHR4: (group enriched, 180.1 nCPM)
- CDK20: (cell type enhanced, 23.5 nCPM)
- CDKL1: (cell type enhanced, 298.9 nCPM)
- CDS1: (cell type enhanced, 292.6 nCPM)
- CENPM: (cell type enhanced, 115.3 nCPM)
- CEP126: (cell type enhanced, 602.7 nCPM)
- CEP19: (cell type enhanced, 30.3 nCPM)
- CEP70: (cell type enhanced, 259.6 nCPM)
- CEP83 (centrosomal protein 83): (cell type enhanced, 261.4 nCPM)
- CERKL: (cell type enhanced, 98.0 nCPM)
- CES1: (cell type enhanced, 7.0 nCPM)
- CES4A: (cell type enhanced, 138.1 nCPM)
- CETN2: (group enriched, 1356.9 nCPM)
- CFAP100: (cell type enhanced, 142.8 nCPM)
- CFAP107: (cell type enhanced, 140.5 nCPM)
- CFAP119: (cell type enhanced, 79.5 nCPM)
- CFAP126: (group enriched, 544.0 nCPM)
- CFAP141: (group enriched, 135.7 nCPM)
- CFAP144: (cell type enhanced, 1288.0 nCPM)
- CFAP157 (cilia and flagella associated protein 157): (group enriched, 807.0 nCPM)
- CFAP210: (group enriched, 575.3 nCPM)
- CFAP221: (cell type enhanced, 448.4 nCPM)
- CFAP251 (cilia and flagella associated protein 251): (group enriched, 185.0 nCPM)
- CFAP263: (group enriched, 334.7 nCPM)
- CFAP276: (cell type enhanced, 1665.5 nCPM)
- CFAP298 (cilia and flagella associated protein 298): (cell type enhanced, 170.8 nCPM)
- CFAP299: (cell type enhanced, 1252.2 nCPM)
- CFAP300: (group enriched, 228.0 nCPM)
- CFAP43: (group enriched, 811.8 nCPM)
- CFAP45: (cell type enhanced, 310.3 nCPM)
- CFAP46: (cell type enhanced, 249.6 nCPM)
- CFAP47: (cell type enhanced, 667.0 nCPM)
- CFAP52 (cilia and flagella associated protein 52): (cell type enhanced, 370.3 nCPM)
- CFAP53: (group enriched, 446.2 nCPM)
- CFAP54: (cell type enhanced, 695.9 nCPM)
- CFAP57: (cell type enhanced, 188.0 nCPM)
- CFAP58: (cell type enhanced, 132.2 nCPM)
- CFAP61: (cell type enhanced, 198.1 nCPM)
- CFAP65: (cell type enhanced, 128.4 nCPM)
- CFAP69 (cilia and flagella associated protein 69): (cell type enhanced, 338.3 nCPM)
- CFAP70: (cell type enhanced, 359.7 nCPM)
- CFAP73: (group enriched, 477.0 nCPM)
- CFAP74 (cilia and flagella associated protein 74): (cell type enhanced, 94.4 nCPM)
- CFAP77: (cell type enhanced, 222.1 nCPM)
- CFAP90: (group enriched, 938.4 nCPM)
- CFAP95: (cell type enhanced, 535.1 nCPM)
- CFAP96: (group enriched, 417.8 nCPM)
- CFAP97D2: (cell type enhanced, 138.0 nCPM)
- CFAP99: (cell type enhanced, 33.7 nCPM)
- CHAC1: (cell type enhanced, 17.4 nCPM)
- CHD9NB: (cell type enhanced, 486.5 nCPM)
- CHRNA9: (cell type enhanced, 1.1 nCPM)
- CHST6: (cell type enhanced, 24.9 nCPM)
- CIB1: (cell type enhanced, 911.2 nCPM)
- CIBAR2: (cell type enhanced, 442.3 nCPM)
- CIMAP1B: (group enriched, 1049.9 nCPM)
- CIMAP3: (cell type enhanced, 1264.9 nCPM)
- CIMIP1: (cell type enhanced, 2555.3 nCPM)
- CIMIP2B (ciliary microtubule inner protein 2B): (cell type enhanced, 235.5 nCPM)
- CIMIP2C: (cell type enhanced, 44.8 nCPM)
- CIMIP5: (cell type enhanced, 119.5 nCPM)
- CIPC: (cell type enhanced, 4.7 nCPM)
- CISH: (cell type enhanced, 31.9 nCPM)
- CKB: (cell type enhanced, 1301.0 nCPM)
- CLBA1: (cell type enhanced, 54.0 nCPM)
- CLDN3: (cell type enhanced, 768.0 nCPM)
- CLDN9: (cell type enhanced, 9.8 nCPM)
- CLEC19A: (cell type enhanced, 22.3 nCPM)
- CLGN: (cell type enhanced, 165.3 nCPM)
- CLXN: (group enriched, 451.3 nCPM)
- CMPK2: (cell type enhanced, 18.6 nCPM)
- CNGA4 (cyclic nucleotide gated channel subunit alpha 4): (cell type enhanced, 16.5 nCPM)
- CNTRL: (cell type enhanced, 257.8 nCPM)
- COPRS: (cell type enhanced, 289.4 nCPM)
- COQ4: (cell type enhanced, 216.7 nCPM)
- CR1L: (cell type enhanced, 16.3 nCPM)
- CRACDL (CRACD like): (cell type enhanced, 172.6 nCPM)
- CRIP2: (cell type enhanced, 227.5 nCPM)
- CRISPLD1: (cell type enhanced, 77.1 nCPM)
- CROCC2: (cell type enhanced, 127.8 nCPM)
- CSPP1: (cell type enhanced, 489.4 nCPM)
- CSRP2: (cell type enhanced, 189.3 nCPM)
- CTF1: (cell type enhanced, 18.0 nCPM)
- CTSD: (cell type enhanced, 15.4 nCPM)
- CTXN1: (cell type enhanced, 311.6 nCPM)
- CTXND2: (cell type enhanced, 4.6 nCPM)
- CWH43: (cell type enhanced, 79.0 nCPM)
- CYB561: (cell type enhanced, 137.8 nCPM)
- CYP4B1: (cell type enhanced, 197.9 nCPM)
- DALRD3: (cell type enhanced, 166.7 nCPM)
- DAW1: (group enriched, 183.6 nCPM)
- DCDC1: (cell type enhanced, 549.1 nCPM)
- DCDC2B: (group enriched, 148.5 nCPM)
- DDO: (cell type enhanced, 10.1 nCPM)
- DEFB124: (cell type enhanced, 16.8 nCPM)
- DENND6B (DENN domain containing 6B): (cell type enhanced, 101.0 nCPM)
- DEUP1: (cell type enhanced, 63.6 nCPM)
- DLEC1: (group enriched, 137.6 nCPM)
- DNAAF1: (cell type enhanced, 415.2 nCPM)
- DNAAF10: (cell type enhanced, 60.5 nCPM)
- DNAAF11: (cell type enhanced, 261.4 nCPM)
- DNAAF3: (cell type enhanced, 24.6 nCPM)
- DNAAF6: (cell type enhanced, 97.0 nCPM)
- DNAAF8: (cell type enhanced, 50.2 nCPM)
- DNAH10 (dynein axonemal heavy chain 10): (group enriched, 118.4 nCPM)
- DNAH11: (group enriched, 876.6 nCPM)
- DNAH12 (dynein axonemal heavy chain 12): (cell type enhanced, 851.1 nCPM)
- DNAH2: (cell type enhanced, 108.0 nCPM)
- DNAH3: (cell type enhanced, 315.7 nCPM)
- DNAH5: (cell type enhanced, 966.5 nCPM)
- DNAH6 (dynein axonemal heavy chain 6): (cell type enhanced, 649.1 nCPM)
- DNAH7: (cell type enhanced, 737.9 nCPM)
- DNAH9: (cell type enhanced, 904.2 nCPM)
- DNAI1: (cell type enhanced, 296.2 nCPM)
- DNAI2: (group enriched, 253.1 nCPM)
- DNAI3: (cell type enhanced, 281.9 nCPM)
- DNAI4: (cell type enhanced, 470.1 nCPM)
- DNAI7: (cell type enhanced, 348.6 nCPM)
- DNAJB13: (cell type enhanced, 273.2 nCPM)
- DNAL1: (cell type enhanced, 188.8 nCPM)
- DNALI1: (cell type enhanced, 391.2 nCPM)
- DNPH1: (cell type enhanced, 391.5 nCPM)
- DPCD: (cell type enhanced, 310.1 nCPM)
- DPY30: (cell type enhanced, 455.8 nCPM)
- DRC1: (cell type enhanced, 293.7 nCPM)
- DRC10 (dynein regulatory complex subunit 10): (cell type enhanced, 172.3 nCPM)
- DRC11: (cell type enhanced, 159.4 nCPM)
- DRC12: (group enriched, 256.8 nCPM)
- DRC2: (cell type enhanced, 184.7 nCPM)
- DRC3: (cell type enhanced, 354.4 nCPM)
- DRC4: (cell type enhanced, 108.0 nCPM)
- DRC7: (group enriched, 74.0 nCPM)
- DRC8: (cell type enhanced, 471.8 nCPM)
- DRC9: (cell type enhanced, 352.3 nCPM)
- DTD2: (cell type enhanced, 3.0 nCPM)
- DTHD1: (cell type enhanced, 464.3 nCPM)
- DUSP18: (cell type enhanced, 97.6 nCPM)
- DUSP19 (dual specificity phosphatase 19): (cell type enhanced, 28.7 nCPM)
- DYDC2: (cell type enhanced, 296.1 nCPM)
- DYNC2H1: (cell type enhanced, 539.2 nCPM)
- DYNC2I2 (dynein 2 intermediate chain 2): (cell type enhanced, 155.7 nCPM)
- DYNLL1: (cell type enhanced, 2436.9 nCPM)
- DYNLRB2: (group enriched, 637.5 nCPM)
- DYNLT1: (cell type enhanced, 819.7 nCPM)
- DYNLT2B: (group enriched, 423.9 nCPM)
- DYNLT4: (group enriched, 220.5 nCPM)
- DYNLT5: (cell type enhanced, 202.1 nCPM)
- DZANK1 (double zinc ribbon and ankyrin repeat domains 1): (cell type enhanced, 117.4 nCPM)
- DZIP1L: (cell type enhanced, 125.7 nCPM)
- ECT2L (epithelial cell transforming 2 like): (cell type enhanced, 226.5 nCPM)
- EFCAB10: (cell type enhanced, 201.7 nCPM)
- EFCAB12 (EF-hand calcium binding domain 12): (cell type enhanced, 72.0 nCPM)
- EFCAB6: (cell type enhanced, 223.7 nCPM)
- EFHB: (cell type enhanced, 152.0 nCPM)
- EFHC1: (cell type enhanced, 483.2 nCPM)
- EFHC2: (cell type enhanced, 237.0 nCPM)
- EGLN3: (cell type enhanced, 187.2 nCPM)
- EIF4EBP3: (cell type enhanced, 14.9 nCPM)
- ENDOG: (cell type enhanced, 184.5 nCPM)
- ENKD1: (cell type enhanced, 74.7 nCPM)
- ENKUR: (cell type enhanced, 296.5 nCPM)
- ENO4: (cell type enhanced, 106.6 nCPM)
- ENSG00000249773: (cell type enhanced, 7.8 nCPM)
- ENSG00000285585: (cell type enhanced, 11.4 nCPM)
- ENSG00000286022: (cell type enhanced, 7.9 nCPM)
- EPX: (cell type enhanced, 3.5 nCPM)
- ERF (ETS2 repressor factor): (cell type enhanced, 1.8 nCPM)
- ERICH3: (cell type enhanced, 554.7 nCPM)
- ERICH5: (cell type enhanced, 65.2 nCPM)
- ERP27: (cell type enhanced, 159.6 nCPM)
- FAIM: (cell type enhanced, 342.4 nCPM)
- FAM174A: (cell type enhanced, 319.8 nCPM)
- FAM216B: (cell type enhanced, 270.8 nCPM)
- FAM227A: (cell type enhanced, 136.5 nCPM)
- FAM47E-STBD1: (cell type enhanced, 11.9 nCPM)
- FAM81B: (cell type enhanced, 458.0 nCPM)
- FANK1: (cell type enhanced, 337.9 nCPM)
- FBXL13: (cell type enhanced, 328.2 nCPM)
- FBXO15: (cell type enhanced, 85.2 nCPM)
- FBXO36 (F-box protein 36): (cell type enhanced, 105.1 nCPM)
- FBXW9: (cell type enhanced, 88.7 nCPM)
- FDXR: (cell type enhanced, 95.3 nCPM)
- FHAD1: (cell type enhanced, 335.5 nCPM)
- FLACC1: (cell type enhanced, 64.3 nCPM)
- FOLR1: (cell type enhanced, 789.3 nCPM)
- FOXA2: (cell type enhanced, 76.5 nCPM)
- FOXB1: (cell type enhanced, 5.4 nCPM)
- FOXJ1: (cell type enhanced, 585.9 nCPM)
- FRMPD2: (cell type enhanced, 104.5 nCPM)
- FUCA1: (cell type enhanced, 173.3 nCPM)
- GAS2L2: (group enriched, 54.6 nCPM)
- GASK1A: (cell type enhanced, 23.8 nCPM)
- GBA3: (cell type enhanced, 61.1 nCPM)
- GIPR: (cell type enhanced, 40.9 nCPM)
- GJA4: (cell type enhanced, 87.8 nCPM)
- GJB7: (cell type enhanced, 23.1 nCPM)
- GLB1L: (cell type enhanced, 40.8 nCPM)
- GLB1L2: (cell type enhanced, 26.1 nCPM)
- GMNC: (cell type enhanced, 27.0 nCPM)
- GOLGA6L9: (cell type enhanced, 3.2 nCPM)
- GOLGA8H: (cell type enhanced, 3.1 nCPM)
- GPR162: (cell type enhanced, 69.3 nCPM)
- GRIN3B: (cell type enhanced, 65.5 nCPM)
- GSTA3: (cell type enhanced, 239.3 nCPM)
- HAGHL: (cell type enhanced, 87.5 nCPM)
- HAPSTR2: (cell type enhanced, 1.7 nCPM)
- HES2: (cell type enhanced, 37.1 nCPM)
- HES6: (cell type enhanced, 113.8 nCPM)
- HEY2: (cell type enhanced, 57.5 nCPM)
- HIPK1: (cell type enhanced, 293.5 nCPM)
- HLX (H2.0 like homeobox): (cell type enhanced, 19.3 nCPM)
- HMGN3: (cell type enhanced, 1219.0 nCPM)
- HOATZ: (group enriched, 1079.5 nCPM)
- HOXB2: (cell type enhanced, 68.1 nCPM)
- HOXB4: (cell type enhanced, 1.2 nCPM)
- HOXB6: (cell type enhanced, 4.9 nCPM)
- HOXC4: (cell type enhanced, 121.1 nCPM)
- HOXD1: (cell type enhanced, 29.2 nCPM)
- HOXD4: (cell type enhanced, 1.1 nCPM)
- HOXD8: (cell type enhanced, 39.5 nCPM)
- HRH1: (cell type enhanced, 227.0 nCPM)
- HRK: (cell type enhanced, 24.6 nCPM)
- HSD11B1L: (cell type enhanced, 21.0 nCPM)
- HSPBP1 (HSPA (Hsp70) binding protein 1): (cell type enhanced, 109.5 nCPM)
- HYDIN: (group enriched, 563.0 nCPM)
- IFT22: (cell type enhanced, 310.8 nCPM)
- IFT25: (cell type enhanced, 319.0 nCPM)
- IFT27: (cell type enhanced, 278.1 nCPM)
- IFT38: (cell type enhanced, 137.2 nCPM)
- IFT43: (cell type enhanced, 383.0 nCPM)
- IFT46: (cell type enhanced, 170.8 nCPM)
- IFT54: (cell type enhanced, 344.3 nCPM)
- IFT56: (cell type enhanced, 161.0 nCPM)
- IFT57: (cell type enhanced, 599.9 nCPM)
- IFT70A: (cell type enhanced, 20.6 nCPM)
- IFT70B: (cell type enhanced, 33.7 nCPM)
- IFT81: (cell type enhanced, 218.9 nCPM)
- IFTAP: (cell type enhanced, 184.6 nCPM)
- IGFBP7 (insulin like growth factor binding protein 7): (cell type enhanced, 2645.9 nCPM)
- IK: (cell type enhanced, 913.2 nCPM)
- IL17C: (cell type enhanced, 3.8 nCPM)
- IL20RA: (cell type enhanced, 107.1 nCPM)
- IL5RA: (cell type enhanced, 52.6 nCPM)
- INPP5E: (cell type enhanced, 26.5 nCPM)
- IQCC: (cell type enhanced, 10.9 nCPM)
- IQCH: (cell type enhanced, 191.5 nCPM)
- IQCK: (cell type enhanced, 230.7 nCPM)
- IQUB (IQ motif and ubiquitin domain containing): (cell type enhanced, 151.8 nCPM)
- IRX3: (cell type enhanced, 128.2 nCPM)
- JHY: (cell type enhanced, 110.1 nCPM)
- JPT2 (Jupiter microtubule associated homolog 2): (cell type enhanced, 133.1 nCPM)
- KATNB1: (cell type enhanced, 47.4 nCPM)
- KATNIP: (cell type enhanced, 217.5 nCPM)
- KCNC3: (cell type enhanced, 37.4 nCPM)
- KCNH3: (cell type enhanced, 26.2 nCPM)
- KCNN3: (cell type enhanced, 119.6 nCPM)
- KCNRG: (cell type enhanced, 110.8 nCPM)
- KIAA2012: (cell type enhanced, 290.1 nCPM)
- KIF17 (kinesin family member 17): (cell type enhanced, 21.6 nCPM)
- KIF19: (cell type enhanced, 81.7 nCPM)
- KIF21A: (cell type enhanced, 438.9 nCPM)
- KIF24: (cell type enhanced, 43.6 nCPM)
- KIF27: (cell type enhanced, 280.2 nCPM)
- KIF4A: (cell type enhanced, 26.3 nCPM)
- KIF6: (cell type enhanced, 158.9 nCPM)
- KIF9: (cell type enhanced, 455.4 nCPM)
- KLHL14: (cell type enhanced, 38.8 nCPM)
- KLHL32: (cell type enhanced, 182.8 nCPM)
- KNDC1: (cell type enhanced, 85.3 nCPM)
- KRTCAP3: (cell type enhanced, 133.3 nCPM)
- LBH: (cell type enhanced, 198.3 nCPM)
- LCA5: (cell type enhanced, 236.2 nCPM)
- LDLRAD1: (cell type enhanced, 428.3 nCPM)
- LEKR1: (cell type enhanced, 145.8 nCPM)
- LINGO4: (cell type enhanced, 1.7 nCPM)
- LMNTD1: (cell type enhanced, 399.2 nCPM)
- LOC112694756: (cell type enhanced, 6.1 nCPM)
- LPAR3: (cell type enhanced, 106.4 nCPM)
- LRG1: (cell type enhanced, 6.2 nCPM)
- LRGUK: (cell type enhanced, 199.8 nCPM)
- LRRC10B: (cell type enhanced, 179.1 nCPM)
- LRRC23: (cell type enhanced, 297.8 nCPM)
- LRRC34: (cell type enhanced, 93.8 nCPM)
- LRRC36: (cell type enhanced, 69.9 nCPM)
- LRRC43: (cell type enhanced, 89.6 nCPM)
- LRRC45: (cell type enhanced, 49.0 nCPM)
- LRRC46: (cell type enhanced, 392.7 nCPM)
- LRRC61: (cell type enhanced, 5.3 nCPM)
- LRRC63: (cell type enhanced, 47.6 nCPM)
- LRRC71: (cell type enhanced, 127.7 nCPM)
- LRRC74B: (cell type enhanced, 52.5 nCPM)
- LRRIQ1: (cell type enhanced, 820.8 nCPM)
- LXN: (cell type enhanced, 196.4 nCPM)
- LYRM9: (cell type enhanced, 3.9 nCPM)
- LZTFL1 (leucine zipper transcription factor like 1): (cell type enhanced, 106.1 nCPM)
- MAGIX: (cell type enhanced, 66.4 nCPM)
- MAP1A: (cell type enhanced, 98.5 nCPM)
- MAP3K19: (cell type enhanced, 225.9 nCPM)
- MAP6: (cell type enhanced, 90.3 nCPM)
- MAP9: (cell type enhanced, 219.4 nCPM)
- MAPRE3: (cell type enhanced, 166.3 nCPM)
- MARCHF10: (cell type enhanced, 142.3 nCPM)
- MATR3: (cell type enhanced, 3.4 nCPM)
- MCAT: (cell type enhanced, 66.4 nCPM)
- MDH1B: (cell type enhanced, 117.3 nCPM)
- MEIG1: (cell type enhanced, 45.0 nCPM)
- METRN: (cell type enhanced, 690.0 nCPM)
- METTL27: (cell type enhanced, 75.7 nCPM)
- MINDY4: (cell type enhanced, 6.4 nCPM)
- MISP (mitotic spindle positioning): (cell type enhanced, 126.0 nCPM)
- MNS1: (cell type enhanced, 477.4 nCPM)
- MOK: (cell type enhanced, 284.0 nCPM)
- MORN1: (cell type enhanced, 96.6 nCPM)
- MORN2: (cell type enhanced, 870.4 nCPM)
- MORN5: (group enriched, 538.5 nCPM)
- MOSPD1: (cell type enhanced, 166.1 nCPM)
- MRAP2: (cell type enhanced, 26.5 nCPM)
- MRLN: (cell type enhanced, 101.5 nCPM)
- MROH9: (cell type enhanced, 77.7 nCPM)
- MS4A8: (group enriched, 376.6 nCPM)
- MYB: (cell type enhanced, 79.1 nCPM)
- MYCBP: (cell type enhanced, 32.4 nCPM)
- MYCBPAP: (cell type enhanced, 40.2 nCPM)
- NAT14: (cell type enhanced, 90.9 nCPM)
- NEK10: (cell type enhanced, 534.5 nCPM)
- NEK11: (cell type enhanced, 408.7 nCPM)
- NEK5: (cell type enhanced, 270.0 nCPM)
- NELL2: (cell type enhanced, 320.4 nCPM)
- NGB: (cell type enhanced, 5.6 nCPM)
- NHLRC4: (cell type enhanced, 1.9 nCPM)
- NICOL1: (cell type enhanced, 366.4 nCPM)
- NMBR: (cell type enhanced, 7.8 nCPM)
- NME5: (cell type enhanced, 333.0 nCPM)
- NME9: (cell type enhanced, 95.8 nCPM)
- NPHP1: (cell type enhanced, 230.3 nCPM)
- NSUN7 (NOP2/Sun RNA methyltransferase family member 7): (cell type enhanced, 137.1 nCPM)
- NUDC: (cell type enhanced, 733.9 nCPM)
- NUP62CL: (cell type enhanced, 57.7 nCPM)
- NXNL2: (cell type enhanced, 58.8 nCPM)
- OCEL1: (cell type enhanced, 126.8 nCPM)
- ODAD1: (cell type enhanced, 124.7 nCPM)
- ODAD2: (cell type enhanced, 353.1 nCPM)
- ODAD3: (cell type enhanced, 54.2 nCPM)
- ODAD4 (outer dynein arm docking complex subunit 4): (cell type enhanced, 195.2 nCPM)
- OMG: (cell type enhanced, 123.6 nCPM)
- OR2M3 (olfactory receptor family 2 subfamily M member 3): (cell type enhanced, 2.1 nCPM)
- OR2M4: (cell type enhanced, 3.1 nCPM)
- OSCP1: (cell type enhanced, 227.5 nCPM)
- P4HTM: (cell type enhanced, 277.4 nCPM)
- PACRG: (cell type enhanced, 743.0 nCPM)
- PCDHB1 (protocadherin beta 1): (cell type enhanced, 2.1 nCPM)
- PDE8B: (cell type enhanced, 19.2 nCPM)
- PDZD4: (cell type enhanced, 14.2 nCPM)
- PGR: (cell type enhanced, 335.0 nCPM)
- PIAS3 (protein inhibitor of activated STAT 3): (cell type enhanced, 50.8 nCPM)
- PIERCE1: (group enriched, 827.9 nCPM)
- PIERCE2 (piercer of microtubule wall 2): (cell type enhanced, 83.2 nCPM)
- PIH1D2: (cell type enhanced, 153.6 nCPM)
- PITPNM1 (phosphatidylinositol transfer protein membrane associated 1): (cell type enhanced, 78.4 nCPM)
- PKP2: (cell type enhanced, 346.0 nCPM)
- PLA2G4A: (cell type enhanced, 135.3 nCPM)
- PLAAT2: (cell type enhanced, 26.4 nCPM)
- PLCH1: (cell type enhanced, 257.8 nCPM)
- PLEKHG7: (cell type enhanced, 85.2 nCPM)
- PLPP2: (cell type enhanced, 299.2 nCPM)
- PLPPR3: (cell type enhanced, 112.0 nCPM)
- PNMA8A: (cell type enhanced, 27.2 nCPM)
- PNMA8C: (cell type enhanced, 7.3 nCPM)
- POU2AF3: (cell type enhanced, 31.5 nCPM)
- PPIL6: (group enriched, 530.1 nCPM)
- PPOX: (cell type enhanced, 92.4 nCPM)
- PPP1R14C: (cell type enhanced, 110.6 nCPM)
- PPP1R42: (cell type enhanced, 243.3 nCPM)
- PRDX5 (peroxiredoxin 5): (cell type enhanced, 2319.4 nCPM)
- PRR29 (proline rich 29): (group enriched, 186.4 nCPM)
- PRR7: (cell type enhanced, 67.7 nCPM)
- PRRT1B: (cell type enhanced, 21.0 nCPM)
- PRRT3: (cell type enhanced, 29.2 nCPM)
- PRSS12: (cell type enhanced, 76.4 nCPM)
- PSENEN: (cell type enhanced, 428.1 nCPM)
- PTP4A1: (cell type enhanced, 28.5 nCPM)
- R3HDML: (cell type enhanced, 2.9 nCPM)
- RAB36: (cell type enhanced, 80.2 nCPM)
- RABL2A (RAB, member of RAS oncogene family like 2A): (cell type enhanced, 159.4 nCPM)
- RABL2B: (cell type enhanced, 192.2 nCPM)
- RAD54B: (cell type enhanced, 34.9 nCPM)
- RBM38: (cell type enhanced, 117.1 nCPM)
- RBM43: (cell type enhanced, 65.8 nCPM)
- RBP1: (cell type enhanced, 1371.4 nCPM)
- RCAN3: (cell type enhanced, 218.0 nCPM)
- REC8: (cell type enhanced, 43.3 nCPM)
- REM1: (cell type enhanced, 15.7 nCPM)
- RGCC: (cell type enhanced, 330.4 nCPM)
- RGS22: (cell type enhanced, 228.7 nCPM)
- RHEBL1: (cell type enhanced, 14.7 nCPM)
- RHPN1: (cell type enhanced, 49.8 nCPM)
- RIBC1 (RIB43A domain with coiled-coils 1): (cell type enhanced, 173.6 nCPM)
- RIBC2: (cell type enhanced, 92.9 nCPM)
- RIIAD1: (cell type enhanced, 272.8 nCPM)
- RIN1: (cell type enhanced, 16.6 nCPM)
- RLN1: (cell type enhanced, 7.0 nCPM)
- RLN2 (relaxin 2): (cell type enhanced, 9.3 nCPM)
- RP1 (RP1 axonemal microtubule associated): (cell type enhanced, 586.5 nCPM)
- RPGR: (cell type enhanced, 250.1 nCPM)
- RPGRIP1L: (cell type enhanced, 85.7 nCPM)
- RRAD: (cell type enhanced, 549.4 nCPM)
- RSPH1: (group enriched, 1410.0 nCPM)
- RSPH10B2: (cell type enhanced, 21.9 nCPM)
- RSPH14: (cell type enhanced, 62.8 nCPM)
- RSPH4A: (group enriched, 263.2 nCPM)
- RSPH9: (cell type enhanced, 253.2 nCPM)
- RUNDC1: (cell type enhanced, 70.4 nCPM)
- RUVBL1: (cell type enhanced, 274.6 nCPM)
- RUVBL2: (cell type enhanced, 300.7 nCPM)
- SAMD15 (sterile alpha motif domain containing 15): (cell type enhanced, 55.9 nCPM)
- SAMHD1: (cell type enhanced, 331.7 nCPM)
- SAXO2: (cell type enhanced, 293.4 nCPM)
- SCAMP4: (cell type enhanced, 85.9 nCPM)
- SCARF2: (cell type enhanced, 28.6 nCPM)
- SCGB1D2: (cell type enhanced, 738.7 nCPM)
- SCGB1D4: (cell type enhanced, 1180.3 nCPM)
- SCGB2A1: (cell type enhanced, 1206.5 nCPM)
- SCN1A (sodium voltage-gated channel alpha subunit 1): (cell type enhanced, 190.3 nCPM)
- SERPINA6: (cell type enhanced, 18.6 nCPM)
- SERPINI2: (cell type enhanced, 133.2 nCPM)
- SERTM1: (cell type enhanced, 21.9 nCPM)
- SIAH3: (cell type enhanced, 49.7 nCPM)
- SIGLEC15: (cell type enhanced, 3.3 nCPM)
- SINHCAF: (cell type enhanced, 113.8 nCPM)
- SLC16A11: (cell type enhanced, 92.4 nCPM)
- SLC22A4 (solute carrier family 22 member 4): (cell type enhanced, 86.7 nCPM)
- SLC23A1: (cell type enhanced, 42.8 nCPM)
- SLC28A3: (cell type enhanced, 37.5 nCPM)
- SLC44A4: (cell type enhanced, 38.7 nCPM)
- SLC47A2: (cell type enhanced, 60.9 nCPM)
- SLC7A2: (cell type enhanced, 329.1 nCPM)
- SLC9C2 (solute carrier family 9 member C2 (putative)): (cell type enhanced, 44.9 nCPM)
- SLFN13: (cell type enhanced, 129.3 nCPM)
- SLFN5 (schlafen family member 5): (cell type enhanced, 144.2 nCPM)
- SMIM10: (cell type enhanced, 56.6 nCPM)
- SMPD2: (cell type enhanced, 101.2 nCPM)
- SNRPD3: (cell type enhanced, 58.4 nCPM)
- SNTN: (group enriched, 1140.3 nCPM)
- SOD3: (cell type enhanced, 928.4 nCPM)
- SOX17 (SRY-box transcription factor 17): (cell type enhanced, 137.0 nCPM)
- SOX3: (group enriched, 35.2 nCPM)
- SPAG1: (cell type enhanced, 413.7 nCPM)
- SPAG16: (cell type enhanced, 867.9 nCPM)
- SPAG17: (cell type enhanced, 683.9 nCPM)
- SPAG6: (cell type enhanced, 307.0 nCPM)
- SPAG8: (group enriched, 180.9 nCPM)
- SPATA17: (group enriched, 496.0 nCPM)
- SPATA6L: (cell type enhanced, 242.1 nCPM)
- SPEF1: (group enriched, 165.3 nCPM)
- SPEF2: (cell type enhanced, 419.1 nCPM)
- SPMIP6 (sperm microtubule inner protein 6): (cell type enhanced, 2177.7 nCPM)
- SPR: (cell type enhanced, 59.8 nCPM)
- SRD5A2: (cell type enhanced, 89.8 nCPM)
- SRI: (cell type enhanced, 593.9 nCPM)
- SSBP4: (cell type enhanced, 280.4 nCPM)
- STBD1: (cell type enhanced, 4.5 nCPM)
- STK33: (cell type enhanced, 1056.1 nCPM)
- STMND1: (cell type enhanced, 161.0 nCPM)
- STOML3: (group enriched, 196.7 nCPM)
- STOX1 (storkhead box 1): (cell type enhanced, 137.6 nCPM)
- STX2: (cell type enhanced, 139.8 nCPM)
- SULT1C4: (cell type enhanced, 39.5 nCPM)
- SYT10: (cell type enhanced, 65.6 nCPM)
- SYTL1: (cell type enhanced, 124.9 nCPM)
- TAAR1: (group enriched, 11.4 nCPM)
- TCF7: (cell type enhanced, 165.4 nCPM)
- TCTN1: (cell type enhanced, 304.4 nCPM)
- TCTN2: (cell type enhanced, 62.5 nCPM)
- TDRD9: (cell type enhanced, 91.4 nCPM)
- TEKT1: (cell type enhanced, 593.6 nCPM)
- TEKT2: (cell type enhanced, 249.8 nCPM)
- TEKT4 (tektin 4): (group enriched, 71.6 nCPM)
- TEX9: (cell type enhanced, 287.6 nCPM)
- TIPE3: (cell type enhanced, 33.0 nCPM)
- TMC4: (cell type enhanced, 45.0 nCPM)
- TMEM107: (cell type enhanced, 212.4 nCPM)
- TMEM121: (cell type enhanced, 27.1 nCPM)
- TMEM14B: (cell type enhanced, 105.2 nCPM)
- TMEM17: (cell type enhanced, 23.3 nCPM)
- TMEM190: (cell type enhanced, 1011.1 nCPM)
- TMEM212: (group enriched, 124.1 nCPM)
- TMEM232: (cell type enhanced, 866.2 nCPM)
- TMEM47: (cell type enhanced, 76.7 nCPM)
- TMEM67: (cell type enhanced, 202.1 nCPM)
- TMEM68: (cell type enhanced, 103.7 nCPM)
- TMEM74B (transmembrane protein 74B): (cell type enhanced, 23.1 nCPM)
- TMPRSS3: (cell type enhanced, 89.4 nCPM)
- TMPRSS7: (cell type enhanced, 6.4 nCPM)
- TOGARAM2: (cell type enhanced, 211.5 nCPM)
- TP53AIP1: (cell type enhanced, 19.7 nCPM)
- TP73: (cell type enhanced, 57.0 nCPM)
- TPPP: (cell type enhanced, 45.0 nCPM)
- TPPP3: (cell type enhanced, 1942.4 nCPM)
- TRIM55: (cell type enhanced, 69.2 nCPM)
- TRIP13: (cell type enhanced, 61.3 nCPM)
- TRPC6: (cell type enhanced, 63.2 nCPM)
- TSGA10: (cell type enhanced, 367.3 nCPM)
- TSNAXIP1: (cell type enhanced, 71.5 nCPM)
- TSPAN3: (cell type enhanced, 478.0 nCPM)
- TSTD1: (cell type enhanced, 482.2 nCPM)
- TTC21A (tetratricopeptide repeat domain 21A): (cell type enhanced, 132.2 nCPM)
- TTC21B: (cell type enhanced, 256.7 nCPM)
- TTC23L: (cell type enhanced, 107.0 nCPM)
- TTC29: (group enriched, 431.5 nCPM)
- TTC5: (cell type enhanced, 77.4 nCPM)
- TTLL9: (cell type enhanced, 105.5 nCPM)
- TUBA1A: (cell type enhanced, 1193.1 nCPM)
- TUBA4B: (cell type enhanced, 315.7 nCPM)
- TUBB4B: (cell type enhanced, 2624.7 nCPM)
- UBXN10: (group enriched, 193.9 nCPM)
- UBXN11: (cell type enhanced, 161.6 nCPM)
- UCP2: (cell type enhanced, 230.7 nCPM)
- UFC1: (cell type enhanced, 596.0 nCPM)
- ULK4: (cell type enhanced, 726.6 nCPM)
- UNC119B: (cell type enhanced, 62.7 nCPM)
- UNC93B1 (unc-93B1 regulator of TLR signaling): (cell type enhanced, 86.0 nCPM)
- UTF1: (cell type enhanced, 16.2 nCPM)
- VCF2: (cell type enhanced, 138.8 nCPM)
- VSTM2L: (cell type enhanced, 90.0 nCPM)
- VWA2: (cell type enhanced, 33.7 nCPM)
- VWA3B: (cell type enhanced, 253.7 nCPM)
- VWA7: (cell type enhanced, 3.1 nCPM)
- WDR38: (group enriched, 222.5 nCPM)
- WDR49: (cell type enhanced, 355.0 nCPM)
- WDR54: (cell type enhanced, 496.9 nCPM)
- WDR77: (cell type enhanced, 17.3 nCPM)
- WDR86 (WD repeat domain 86): (cell type enhanced, 49.8 nCPM)
- WDR90: (cell type enhanced, 38.0 nCPM)
- WDR93: (cell type enhanced, 96.2 nCPM)
- WRAP53: (cell type enhanced, 53.8 nCPM)
- ZBBX: (group enriched, 395.6 nCPM)
- ZBED2: (cell type enhanced, 47.5 nCPM)
- ZBTB42: (cell type enhanced, 18.3 nCPM)
- ZC2HC1A: (cell type enhanced, 208.0 nCPM)
- ZDHHC1: (cell type enhanced, 107.4 nCPM)
- ZMYND10: (cell type enhanced, 606.8 nCPM)
- ZMYND12: (cell type enhanced, 47.1 nCPM)
- ZNF157: (cell type enhanced, 9.8 nCPM)
- ZNF19: (cell type enhanced, 74.2 nCPM)
- ZNF214: (cell type enhanced, 34.0 nCPM)
- ZNF273: (cell type enhanced, 81.7 nCPM)
- ZNF391: (cell type enhanced, 30.9 nCPM)
- ZNF396: (cell type enhanced, 20.9 nCPM)
- ZNF440: (cell type enhanced, 106.9 nCPM)
- ZNF446: (cell type enhanced, 31.9 nCPM)
- ZNF486 (zinc finger protein 486): (cell type enhanced, 34.2 nCPM)
- ZNF503: (cell type enhanced, 1.7 nCPM)
- ZNF599 (zinc finger protein 599): (cell type enhanced, 32.8 nCPM)
- ZNF653: (cell type enhanced, 1.2 nCPM)
- ZNF853: (cell type enhanced, 12.2 nCPM)
- ZSCAN1: (cell type enhanced, 43.4 nCPM)
- ZSCAN4: (cell type enhanced, 1.6 nCPM)
